Organism: Homo sapiens
Source: Enrichr library Rummagene kinases
Set type: gene sets mined from supplementary tables of open-access papers
Resource: https://rummagene.com/

Genes (1295):
A2M, AAMDC, ABCA1, ABCA12, ABCA4, ABCB10, ABCC5, ABCC6, ABCD1, ABHD15, ACAT1, ACAT2, ACBD6, ACE2, ACKR3, ACOT1, ACOT2, ACP3, ACSBG1, ACSL6, ACTB, ACTG1, ACTR6, ACVRL1, ADAM28,
ADAM8, ADGRA3, ADGRB2, ADGRE2, ADGRE5, ADGRG7, ADH1A, ADH1B, ADH1C, ADH5, ADK, ADTRP, AFAP1L1, AFG3L2, AGMAT, AGXT, AHNAK2, AIG1, AKR1B10, AKR1B15, AKR1C1, AKR1C2, AKR1C3, AKR1C4, AKR7A2,
AKR7A3, AKR7L, ALB, ALDH1L2, ALDH3A1, ALDH5A1, ALDH7A1, ALDOB, ALKBH4, ALKBH7, ALPG, ALPI, ALPK3, ALPP, ALYREF, AMER3, AMOTL2, ANKRD1, ANKRD33B, ANO1, ANP32B, ANTXR2, ANXA1, ANXA2, ANXA2P2,
ANXA3, ANXA9, AOX1, APOA1, APOA2, APOA4, APOBEC1, APOD, APOL1, APOL2, AQP1, AQP11, AQP3, ARC, AREG, ARF5, ARHGAP28, ARHGAP31, ARHGAP32, ARHGAP33, ARHGDIB, ARHGEF17, ARHGEF37, ARID3A, ARL14,
ARL6IP4, ARPIN, ARRDC4, ASB13, ASB9, ASNS, ATAD3A, ATAD3B, ATAD3C, ATF3, ATF4, ATG9B, ATOH1, ATOSB, ATP2C2, ATP5F1A, ATP5MC3, ATP5ME, ATP5MG, ATP5MGL, ATP6V1B1, AUTS2, AVPR2, AXIN1, B3GALT5,
B3GNT3, B4GALNT2, B4GALT6, BAAT, BAG4, BAIAP3, BAMBI, BARX2, BCDIN3D, BGN, BIRC3, BMAL2, BMP4, BNIP5, BORCS5, BORCS7, BSPRY, BTBD3, BTBD6, C1S, C2, C2CD2L, C3, C4BPA, C5,
CA12, CABLES1, CABP1, CACNB4, CACNG4, CALCOCO1, CALHM1, CAPG, CAPN8, CASP1, CASR, CAVIN1, CCDC198, CCDC51, CCDC88A, CCDC9B, CCL20, CCN1, CCN2, CCN3, CCND2, CCNG1, CCPG1, CCR3, CCT2,
CD109, CD44, CD7, CD82, CD99, CDCA4, CDH16, CDHR2, CDK2, CDK4, CEACAM1, CEACAM21, CEACAM5, CEACAM6, CEACAM7, CEBPA, CEMIP, CENPI, CENPV, CEP126, CEP170, CEP295NL, CETN3, CFAP44, CFAP65,
CFAP69, CFB, CFI, CFL2, CFTR, CHAF1B, CHI3L1, CHMP3, CHMP4C, CHMP6, CHRNA1, CHST13, CHST14, CHST15, CHST9, CIDEB, CITED4, CLK1, CLMN, CLNS1A, CLSTN2, CLTRN, CLU, CNTFR, CNTN4,
COL16A1, COL17A1, COL27A1, COL5A3, COL9A2, COL9A3, COLGALT2, COMMD4, COMMD7, COMMD8, COMT, COPG2, COPRS, COQ2, COQ7, CORO7, CP, CPA2, CPED1, CPM, CPN2, CRABP2, CRAT, CREB3L3, CREBRF,
CRIP2, CRPPA, CRYAB, CRYBA2, CRYL1, CRYM, CSF1, CSF1R, CSRNP1, CSTF2T, CTNNBIP1, CTSS, CX3CL1, CXCL1, CXCL11, CXCL2, CXCL3, CXCL5, CXCL6, CXCR4, CXCR6, CXXC4, CYB5R2, CYC1, CYP17A1,
CYP26B1, CYP2B6, CYP2C18, CYP2C19, CYP2C9, CYP2E1, CYP3A5, CYP51A1, CYRIB, DAPK1, DAPP1, DARS2, DCBLD2, DCHS2, DCPS, DCXR, DDHD2, DDIT4L, DDX28, DDX60, DENND11, DENND6A, DEPDC1B, DEPP1, DERA,
DES, DGKH, DHRS11, DHRS2, DHRS9, DIS3L, DIXDC1, DKK3, DLG2, DLL1, DMBT1, DNAH1, DNAH12, DNAH17, DNAJB11, DNAJC12, DNAJC22, DNAJC9, DNHD1, DNM1, DNPH1, DOCK11, DOCK4, DOK3, DOLK,
DPEP1, DSN1, DST, DTD1, DTYMK, DUOX2, DUOXA2, DUSP1, DUSP19, DUSP2, DUSP23, DUT, DYNC2I2, DYNLT2, DYSF, E2F7, EBP, ECHDC3, ECI1, ECSIT, EEF1A1, EEF1A1P5, EEF1A2, EGF, EGLN3,
EGR1, EHD2, EHF, EHHADH, EIF1, EIF4B, ELFN2, ELMOD3, ELP6, EMX1, ENPP3, ENY2, EPC1, EPHA4, EPHX2, ERN1, ESAM, ESRP2, ETS2, EVL, EWSR1, EXOSC2, EXOSC6, EXOSC8, EXPH5,
FADS1, FAHD1, FAM114A1, FAM131C, FAM162A, FAM171B, FAM20C, FAM43A, FANCC, FANCL, FBLN2, FBXO6, FBXW4, FCAMR, FCGBP, FCMR, FDPS, FDX1, FEN1, FER1L6, FEV, FGA, FGB, FGD6, FGF18,
FGFR1, FGFR2, FGFR4, FGG, FH, FHDC1, FITM2, FLRT3, FMNL1, FMO3, FMOD, FOLR1, FOS, FOSB, FOXQ1, FRY, FRZB, FSCN1, FXYD2, FXYD6, FXYD6P3, FZD1, GABRE, GALK1, GALNT11,
GALNT5, GAMT, GAS6, GASK1B, GATA4, GBP1, GBP2, GBP3, GC, GCA, GCHFR, GCKR, GCNT3, GCSH, GDA, GFOD2, GFPT2, GINS1, GINS2, GIPC2, GJA1, GJB4, GLIPR1, GLUD1, GLUD2,
GLYCTK, GMNN, GMPR, GNG10, GPA33, GPC1, GPC5, GPER1, GPNMB, GPR143, GPR20, GPR37L1, GPR83, GPRC5A, GPX2, GREM1, GRIN2D, GSN, GSTA1, GSTA2, GSTA3, GSTA5, GSTO1, GSTZ1, GTF2H3,
GTF3C6, GTPBP6, GUCY1A2, GXYLT2, H1-2, H2AC4, H2AC8, H2BC18, H2BC26, H2BC5, H3-3A, H3-5, H3C13, H3C14, H3C15, H4C1, H4C11, H4C12, H4C13, H4C14, H4C15, H4C16, H4C2, H4C3, H4C4,
H4C5, H4C6, H4C8, H4C9, HACD1, HAP1, HAUS4, HCLS1, HDHD5, HEG1, HENMT1, HEPACAM, HEXIM1, HHIPL2, HHLA1, HIP1, HIVEP2, HK1, HKDC1, HLA-DMA, HMGB2, HMGB3, HMGCL, HMGCS1, HMGN2,
HMGN3, HNRNPA1, HNRNPA1L2, HNRNPA1L3, HNRNPA3, HNRNPAB, HNRNPD, HNRNPH2, HNRNPM, HOGA1, HOMER2, HOXB8, HOXB9, HOXC6, HOXD1, HPDL, HS6ST3, HSD17B10, HSD17B14, HSD17B8, HSPB1, HSPB8, HTR1D, HYAL1, IAH1,
IARS2, ICAM1, ID1, IER2, IER3, IER5L, IFI27, IFI27L1, IFI27L2, IFITM10, IFNGR1, IFRD1, IFT88, IGF2, IGFBP2, IGIP, IGSF9, IKBKE, IL13RA1, IL2RG, IMP3, IMPA2, INHBB, INPP4A, INPP5A,
INSIG1, IQSEC3, IRF1, IRF2BP1, IRX5, ISOC1, ISOC2, ITGA2, ITGA5, ITGAL, ITGB5, ITGB7, ITGB8, ITIH3, ITPR1, ITPR2, JPH2, KAT14, KATNBL1, KCNB1, KCNC1, KCNC3, KCND1, KCNH2, KCNH3,
KCNN4, KCP, KCTD12, KHDC4, KHDRBS1, KIF1A, KIF21B, KIF26B, KIF3C, KIF5C, KIFC1, KISS1R, KLB, KLF2, KLF6, KLHDC7A, KLHL13, KLHL3, KLRG2, KREMEN1, KREMEN2, KRT20, KRT23, L1CAM, L3MBTL1,
LANCL2, LAPTM5, LBP, LCK, LCN2, LEFTY1, LEMD3, LEO1, LFNG, LGALS3BP, LGALS4, LGALS9, LGALS9B, LGALS9C, LGI3, LGI4, LGR5, LIG1, LINGO1, LIPG, LIPH, LIPT2, LMNB1, LMO4, LOX,
LPCAT4, LRATD1, LRATD2, LRG1, LRIG1, LRRC15, LRRC36, LRRC40, LRRC57, LRRC75B, LSM6, LSMEM1, LSS, LTK, LUM, LY6E, LYPD2, LYZ, MAB21L4, MACC1, MANF, MAP1A, MAP3K12, MAP3K4, MAPK15,
MAPKAPK3, MARCKS, MARVELD3, MASP1, MAT1A, MATN3, MBNL3, MBOAT2, MCM6, MDGA1, MED12L, METAP2, MEX3B, MFAP3L, MGMT, MGST3, MIF4GD, MKS1, MLH1, MLLT11, MMAB, MMP11, MMRN2, MOGAT2, MPC2,
MPHOSPH6, MPND, MRNIP, MRPL1, MRPL15, MRPL16, MRPL20, MRPL40, MRPL44, MRPL48, MRPS17, MRPS28, MRPS7, MRTO4, MSH6, MSRA, MTCH2, MTERF3, MTFP1, MTHFD1L, MTMR11, MUC1, MUC13, MUC17, MUC2,
MUC20, MUC3A, MUC3B, MUC4, MVB12B, MVD, MVK, MXD1, MYB, MYBPC1, MYBPC2, MYL6, MYO1B, MYO7B, MYOM1, NAALADL1, NABP1, NADK2, NAGLU, NANP, NASP, NCK2, NDRG4, NDUFAF1, NDUFB1,
NDUFB2, NDUFB3, NDUFC2, NDUFC2-KCTD14, NDUFS3, NDUFS5, NDUFS6, NEB, NEBL, NEURL1, NFAT5, NFIX, NHERF1, NIPSNAP3A, NIPSNAP3B, NKAIN4, NNAT, NOP53, NOS2, NOS3, NOTCH1, NOX1, NPAS2, NPM1, NPTX1,
NR2F1, NR2F2, NR4A2, NRCAM, NRXN2, NT5E, NTN4, NTS, NUDT16, NXF3, NXN, OAS1, OAS2, OAT, OGDHL, OGFOD3, OLFM4, OPTN, OR2I1, OSBPL1A, OSGIN1, PADI2, PAGR1, PALD1, PAN2,
PANK1, PANX1, PANX2, PARD3B, PATZ1, PCDH1, PCLAF, PCNA, PCOLCE, PCSK5, PCSK6, PCSK9, PCYT2, PDCL3, PDE2A, PDE5A, PDLIM3, PDLIM7, PDSS2, PECR, PEDS1, PEDS1-UBE2V1, PEPD, PERP, PET100,
PGAP3, PGBD5, PGC, PHETA2, PHGDH, PHLDA1, PI4K2B, PIGR, PIGW, PIGX, PIK3AP1, PIM1, PIWIL4, PKD1L1, PKP2, PLA1A, PLA2G2A, PLA2G6, PLA2R1, PLAU, PLCB4, PLCH2, PLD1, PLD4, PLD6,
PLEKHA2, PLEKHG6, PLEKHH2, PLEKHS1, PLPPR2, PLXNA2, PMF1, PMF1-BGLAP, PMS2, PNLIPRP2, PNMA2, PNPLA1, POGLUT3, POLH, POLR2J, POLR2J2, POLR2J3, POLR2L, POMC, PPA2, PPFIA4, PPP1CA, PPP1R14D, PPP1R15A, PPP3CB,
PRAP1, PRDM5, PREX1, PRKAR2B, PRKX, PRKY, PROX1, PRPSAP1, PRSS12, PRSS23, PRXL2A, PRXL2B, PSAT1, PSCA, PSG1, PSG3, PSG4, PSG6, PSG7, PSG8, PSG9, PSMG4, PSTK, PTGES, PTGS1,
PTH2R, PTK6, PTMA, PTMS, PTPRH, PTPRN2, PUDP, PXMP2, PYGL, QPCT, QRFP, QRICH2, QSOX1, R3HDML, RAB30, RAB32, RAB3B, RAB6B, RAB9B, RABL6, RAET1E, RAET1G, RAET1L, RAN, RANBP1,
RASA3, RASD1, RASGEF1B, RASSF5, RASSF8, RBM3, RBPMS2, RCN1, RDH10, RDH5, REG3A, REG3G, REG4, RFLNB, RFTN2, RGMA, RGN, RGS12, RGS16, RHOV, RIMKLB, RMDN1, RMI2, RNF103-CHMP3, RNF145,
RNF168, RNF220, RNF24, ROBO3, ROR1, ROS1, RPA3, RPL21, RPL7A, RPS14, RPS23, RPS3A, RPS6, RPS6KA4, RPS9, RRAD, RRAGB, RRAGD, RRM1, RSAD1, RSL24D1, RSRP1, RTL9, RXRA, RYR2,
S100A4, S100A6, S100A9, SAA1, SAA2, SAAL1, SALL4, SAMD5, SAMD9L, SARDH, SAYSD1, SCD, SCN3B, SCRN2, SDC2, SDCBP2, SDHB, SEL1L3, SEMA3G, SEMA7A, SENP5, SERGEF, SERPINA5, SERPINE1, SERPINE2,
SERPINF2, SERPING1, SERPINI1, SFRP5, SFXN2, SH3GL1, SH3TC2, SHPK, SIPA1L2, SIVA1, SIX4, SLC10A2, SLC16A3, SLC17A4, SLC1A1, SLC1A2, SLC1A7, SLC25A1, SLC25A15, SLC25A20, SLC25A3, SLC25A33, SLC26A1, SLC2A10, SLC30A3,
SLC35D1, SLC35E4, SLC35G2, SLC36A2, SLC37A2, SLC39A4, SLC39A8, SLC3A1, SLC41A1, SLC45A2, SLC46A2, SLC4A11, SLC4A7, SLC52A3, SLC5A1, SLC5A10, SLC6A12, SLC6A20, SLC6A8, SLC7A5, SLC7A8, SLCO2A1, SLCO3A1, SLCO4A1, SLN,
SMDT1, SMIM38, SMO, SNCAIP, SNPH, SNRNP35, SNRPF, SNTA1, SNX7, SOAT2, SOX18, SOX2, SOX30, SPAG16, SPARC, SPDEF, SPHK2, SPN, SPOCK2, SPON2, SPTLC3, SPX, SQLE, SREBF1, SREBF2,
SRPX2, SRRD, SRSF2, SRSF3, SRSF6, SRSF7, SSNA1, ST3GAL6, ST6GALNAC1, ST6GALNAC3, ST6GALNAC4, ST8SIA6, STAP2, STARD4, STARD8, STAT4, STEAP2, STMN1, STON1, STON1-GTF2A1L, STUM, STYK1, SUB1, SUCNR1, SUGCT,
SULT1C2, SULT2A1, SUSD2, SUV39H1, SYNPO, TAC3, TADA2A, TAF6L, TAGLN, TAP1, TBC1D12, TBCA, TCF19, TCN2, TDO2, TEAD2, TEDC2, TEF, TENM3, TENT5C, TEX19, TFCP2L1, TFEC, TFF1, TFPI,
TFR2, TGFB2, TGFB3, TGFBR1, THBS1, THOC6, TIGD3, TIMM8A, TIPE1, TLDC2, TLR7, TM4SF20, TM7SF2, TMA7, TMA7B, TMBIM4, TMCC3, TMED7, TMED7-TICAM2, TMEM14A, TMEM151A, TMEM154, TMEM18, TMEM213, TMEM256,
TMEM38A, TMEM82, TMEM86B, TMEM98, TMPO, TMTC4, TNFAIP3, TNFRSF11A, TNFSF14, TNFSF15, TNNT2, TNS4, TOMM20, TOP1MT, TOR3A, TOX3, TP53I11, TP73, TPI1, TPPP, TPST1, TRAF5, TRERF1, TRIB2, TRIM29,
TRIM31, TRIM36, TRIM50, TRIM52, TRIM7, TRIP6, TRMO, TRPC6, TRPM6, TRPV6, TSHZ1, TSPAN1, TSPOAP1, TSPYL2, TST, TSTD1, TTC27, TTLL3, TTLL6, TTR, TTYH2, TTYH3, TUBA4A, TUBAL3, TUBB2A,
TUBB2B, TUBB3, TUBB4A, TXN2, TXNDC15, TXNIP, TXNRD3, TYMS, UBR4, UCHL1, UGT1A1, UGT1A10, UGT1A7, UGT1A8, UGT1A9, UGT2B10, UGT2B11, UGT2B15, UGT2B17, UGT2B28, UGT2B4, UGT2B7, UHRF1, ULBP1, ULBP2,
ULBP3, UMODL1, UPK2, UPK3B, UQCRB, UQCRFS1, UQCRFS1P1, USH1C, VAMP1, VASN, VAV2, VCAN, VDAC3, VEGFB, VGF, VNN1, VPS51, VWCE, WDR12, WDR17, WDR5, WDR6, WEE2, WFDC2, WNK4,
WNT10A, WNT10B, WNT6, WNT8B, WWC2, WWTR1, XK, XPA, XXYLT1, YEATS4, ZBTB20, ZBTB21, ZC3H12A, ZC3H12C, ZCCHC12, ZCCHC18, ZCCHC3, ZDHHC11, ZDHHC11B, ZDHHC12, ZFC3H1, ZG16, ZIC2, ZNF117, ZNF292,
ZNF385A, ZNF395, ZNF467, ZNF486, ZNF490, ZNF503, ZNF506, ZNF595, ZNF628, ZNF679, ZNF708, ZNF716, ZNF718, ZNF722, ZNF726, ZNF728, ZNF732, ZNF735, ZNF90, ZNFX1

Set: PMC9741512-ACEL-21-e13729-s005.xlsx-noIR-vs-IR-7d geneDiff fpkm-GeneName INSR
Study: PMC9741512
